Liang-Wang Syndrome
Homo sapiens, Rat Genome Database disease ontology annotations

Identifier: DOID:9008959
Synonyms: LIWAS
Parent terms: is a syndrome; is a Neurodevelopmental Disorders
Evidence codes: IAGP association of genotype and phenotype

Genes annotated directly (1):
- KCNMA1 (potassium calcium-activated channel subfamily M alpha 1): IAGP from ClinVar; IAGP from OMIM; IAGP from ClinVar PMID:25741868
